spermatogenic failure 70
Rattus norvegicus, Rat Genome Database disease ontology annotations

A spermatogenic failure characterized by azoospermia or sperm immotility and necrozoospermia that has material basis in homozygous mutation in the PDHA2 gene on chromosome 4q22.3.

Identifier: DOID:0070569
Synonyms: SPGF70
Parent terms: is a autosomal recessive disease; is a spermatogenic failure
Evidence codes: ISO sequence orthology

Genes annotated directly (1):
- Pdha2 (pyruvate dehydrogenase E1 subunit alpha 2): ISO from OMIM; ISO from ClinVar PMID:25741868
